Gene list: bmp4
Species: Homo sapiens
Database: Harmonizome dataset GeneRIF Biological Term Annotations
Description: bone morphogenetic protein 4. The protein encoded by this gene is a member of the bone morphogenetic protein family which is part of the transforming growth factor-beta superfamily. The superfamily includes large families of growth and differentiation factors. Bone morphogenetic proteins were originally identified by an ability of demineralized bone extract to induce endochondral osteogenesis in vivo in an extraskeletal site. This particular family member plays an important role in the onset of endochondral bone formation in humans, and a reduction in expression has been associated with a variety of bone diseases, including the heritable disorder Fibrodysplasia Ossificans Progressiva. Alternative splicing in the 5' untranslated region of this gene has been described and three variants are described, all encoding an identical protein. [provided by RefSeq, Jul 2008] (NCBI Entrez Gene Database, 652)
Set type: biological term
Association: gene-biological term associations from literature-supported statements describing functions of genes
Measurement: association by literature curation

Genes (89):
ACVR1, ACVR2A, AKT1, APP, BMP1, BMP2, BMP4, BMP5, BMP6, BMP7, BMPR1A, BMPR1B, BMPR2, CAMP, CCN3, CCN5, CDKN1A, CDKN1B, CDKN2A, CDX2, CHRDL1, CTDP1, CTNNB1, DKK1, FGFR1,
FOXC1, FST, GATA6, GJA1, GLI2, GREM1, HJV, HMGA2, IHH, IL6, IL7, INHBA, ITGA4, KRAS, LEP, LMNA, MAPK1, MAPK14, MAPK3, MAPK8, MGP, MIR302A, MIR96, MIRLET7I, MMP3,
MMP9, MRTFA, MSX2, MTNR1B, MUC1, NDRG2, NODAL, NOG, NOTCH1, NSD1, OAZ1, PCIF1, POLR2A, PTEN, PTGS2, RGMA, RPS6KB1, RWDD3, SHH, SHOX2, SMAD1, SMAD4, SMAD5, SMAD6, SMAD9,
SOX2, TCHH, TGFB1, TGFB2, TIMP2, TP63, VASH1, VEGFA, VEGFC, WFIKKN1, WFIKKN2, WNT1, WNT3A, WNT5A
